Organism: Canis lupus familiaris
Source: Gene Ontology annotations
Aspect: molecular function
Evidence codes: IBA biological aspect of ancestor; IEA electronic annotation

Genes annotated directly (1):
- GPD1: enables, IBA; IEA

Further genes annotated to more specific terms (1):
GPD1L

GO term: glycerol-3-phosphate dehydrogenase [NAD(P)+] activity
Catalysis of the reaction: sn-glycerol 3-phosphate + NAD(P)+ = glycerone phosphate + NAD(P)H + H+.
Identifier: GO:0047952
Synonyms: glycerol phosphate dehydrogenase (nicotinamide adenine dinucleotide (phosphate)) activity; glycerol-3-phosphate dehydrogenase (NAD(P)+) activity
Parent terms: is a oxidoreductase activity, acting on the CH-OH group of donors, NAD or NADP as acceptor
Child terms with annotated genes: glycerol-3-phosphate dehydrogenase (NAD+) activity (2)
